Organism: Homo sapiens
Source: ChEA3 tissue library, retina
Content: genes co-expressed with the factor in samples of this tissue

Co-expressed genes (300):
ASF1B, PPIA, EIF5A, ITPKA, NUTF2, AP1S1, CHAF1A, WDR4, SAE1, FOXA1, CTTN, PLCB3, PPP1R14B, CENPN, PSMC3IP, AP1M2, HROB, KCNN4, ZWINT, IRAK1, CFL1, TK1, RAB35, CCDC137, PDF,
UHRF1, NIBAN2, CDC6, PPP4C, PLEKHN1, VSIG10, ADCY3, HNRNPAB, CDC45, STAT6, ADAT3, FOXM1, CTU1, DDX39A, MID1IP1, S100A3, CTC-281F24.5, CDKN2C, REXO2, SMS, HDGF, CPNE7, CDK2, NRGN, HASPIN,
CPOX, CKLF-CMTM1, TAGLN2, RAB10, ARPC5L, LMNB2, PSMD2, TFDP1, SAPCD2, VASP, KMT5A, CAPN15, EIF4A1, CLCF1, TWIST1, PRC1, IQGAP3, TACC3, CLIC1, CTB-75G16.1, CDYL2, ULBP2, SRSF9, PCNT, NCAPG2,
KRT8P47, C17orf67, MAP7D3, ARPC1B, KPNB1, WNT10B, GTSE1, RRS1, PPM1G, MRPS34, RECQL, MCM5, NCAPD2, IFRD2, TM4SF1, ARRDC2, GINS4, POLD1, TRIP13, DTYMK, ITPA, DAZAP1, LRRC59, NMU, CBR3,
ADISSP, TROAP, CORO1C, ADK, GPATCH4, NPM1P9, PCED1B, DNMT1, STBD1, CBFB, TYMS, OIP5, KIF23, PA2G4, PLIN3, BMAL2, ARF6, CSTF2, ATP1B3, ALYREF, TSR1, MT2A, PFN1, DIAPH3, UBE2I,
CBR1, SACK1D, GLRX3, CAP1, SRGAP2D, KIF20A, PLEKHF1, MICB, CMTM1, EDEM1, ANLN, FTSJ1, FADD, S100A16, PLK1, COLGALT1, PVR, P2RX5, FOSL1, TNFRSF12A, CFAP119, SNRPB, MRM1, TXN, PPAN,
UCN2, GJD3, POP1, THOC6, SAC3D1, BUB1B, POC1A, MT1E, RAB27B, FHOD1, TXNRD1, PRR11, PHLDA2, SDC1, SLC25A1P5, CYFIP1, IFNWP19, WBP1LP2, MELK, TWF2, ANKLE2, STEAP1, GLRX2, LRFN4, LRRC8E,
RASSF1, CDKN2A, RP11-29H23.5, RANBP1, TPX2, RUMY3, AURKB, PRR5L, FMNL1, FHL2, TCF3, TBXA2R, FXYD5, ZBTB45P1, NDE1, RFC2, CEP55, BATF3, RANGAP1, GCN1, ERGIC1, SLC25A3, RASA3, NAA50, KCNJ5-AS1,
ANXA2, CAPN2, LIME1, APOBEC3B, NIPA2, TOMM34, LGALS1, BUB3, CYB5B, UBE2C, SUN2, TMPRSS9, DRAP1, UBE2S, MED10, PLEKHH3, CTB-60B18.10, FLNA, C12orf75, ZSWIM9, FMNL3, RAN, EPOP, TRIM14, TOR4A,
MRPL51, ZNF598, RAB8A, SHCBP1, ERCC6L, ARTN, KIF4A, UGCG, AXL, RACGAP1, IQGAP1, AC243687.1, DNAJC9, MYOF, CDCA4, FLII, INCENP, CENPW, KPNA2, FLOT1, SNX7, BCL2L12, PPP1R18, TMSB10, GCSAM,
DYNC2I2, RP11-80H5.5, DDX21, HYI, TONSL, LONRF3, TIMM8A, ELMO3, DVL1, IKBKGP1, REEP4, AC093616.4, PSMA7, RTEL1, IFNE, CATSPER1, STEAP3, HDAC7, PROCR, MAP3K3, M6PR, PCLAF, CSK, SHMT2, HMGA1,
GGH, AURKA, ZNRF2P1, CD58, DECR2, CIMAP1B, NAP1L4P1, RALB, LUZP1, JPT2, CDCA5, DUT, RNASEH2A, MAPK12, ARHGEF1, TMEM44, TPM3, MRM3, TNNT1, SH2B3, RHEBL1, SMCO2, RP11-603B24.2, UBASH3B, DNASE1L2

Transcription factor: IRX3 (iroquois homeobox 3)
